Organism: Homo sapiens
Source: CellMarker 2.0
Tissue: Lung
Condition: normal

Marker genes (21):
- MS4A1 (membrane spanning 4-domains A1): experiment (PMID 34876692)
- CD4 (CD4 molecule): experiment (PMID 32497778, 34876692)
- IRF8 (interferon regulatory factor 8): experiment (PMID 34876692)
- CD68 (CD68 molecule): experiment (PMID 32497778)
- MZB1 (marginal zone B and B1 cell specific protein): experiment (PMID 34876692)
- GNLY (granulysin): experiment (PMID 34876692)
- KIT (KIT proto-oncogene, receptor tyrosine kinase): experiment (PMID 34876692)
- CPA3 (carboxypeptidase A3): experiment (PMID 34876692)
- VCAN (versican): experiment (PMID 34876692)
- NCAM1 (neural cell adhesion molecule 1): experiment (PMID 34876692)
- IL7R (interleukin 7 receptor): experiment (PMID 34876692)
- CD8A (CD8 subunit alpha): reported as CD8; experiment (PMID 32497778, 34876692)
- MKI67 (marker of proliferation Ki-67): experiment (PMID 34876692)
- PPARG (peroxisome proliferator activated receptor gamma): experiment (PMID 34876692)
- CD247 (CD247 molecule): experiment (PMID 34876692)
- S100A4 (S100 calcium binding protein A4): experiment (PMID 32832598)
- MSR1 (macrophage scavenger receptor 1): experiment (PMID 34876692)
- CD74 (CD74 molecule): experiment (PMID 34876692)
- BLK (BLK proto-oncogene, Src family tyrosine kinase): experiment (PMID 34876692)
- C1gb: experiment (PMID 35213222)
- PTPRC (protein tyrosine phosphatase receptor type C): reported as CD45; experiment (PMID 31834999, 32832598, 34049947)

Cell type: Immune cell, Lung
Cell Ontology: CL:0000738
Papers: FSTL-1 Attenuation Causes Spontaneous Smoke-Resistant Pulmonary Emphysema. American journal of respiratory and critical care medicine 2019 (PMID 31834999) | A pharmacological interactome between COVID-19 patient samples and human sensory neurons reveals potential drivers of neurogenic pulmonary dysfunction. Brain, behavior, and immunity 2020 (PMID 32497778) | Single-cell RNA sequencing reveals profibrotic roles of distinct epithelial and mesenchymal lineages in pulmonary fibrosis. Science advances 2020 (PMID 32832598) | Fibroblasts positive for meflin have anti-fibrotic properties in pulmonary fibrosis. The European respiratory journal 2021 (PMID 34049947) | A single-cell transcriptomic landscape of the lungs of patients with COVID-19. Nature cell biology 2021 (PMID 34876692) | Identification of kidney injury released circulating osteopontin as causal agent of respiratory failure. Science advances 2022 (PMID 35213222)
